Organism: Homo sapiens
Source: Enrichr library GO Biological Process 2026
Set type: genes annotated to a Gene Ontology biological process
Resource: http://www.geneontology.org/

Genes (138):
EPHB3, TENM4, EFNA2, EPHB6, SEMA5A, BDNF, ENAH, CDK5R1, SEMA4D, BSG, CNTN1, EPHB2, NRXN1, SEMA4B, TENM1, EMB, POU4F2, NTN3, EFNA4, EFNA3, NOTCH2, CNTN5, EFNA5, EVL, KIF5A,
L1CAM, ROBO2, KIAA1755, SEMA4F, NRXN3, LGR6, KALRN, NRP2, EPHA4, TENM2, FEZ2, KIFC2, EPHA6, DAG1, MYCBP2, EFNA1, VASP, SIAH1, RYK, SEMA7A, PLEKHG4B, EFNB2, TUBB3, ARHGEF25, ROBO4,
DSCAML1, IGSF9, EPHA3, PLXNA1, NTN4, EPHB1, NRP1, ARHGAP35, KIF5B, SEMA3G, NEO1, TNR, OPHN1, SEMA3E, SEMA3C, CNTN4, PTPRO, MYPN, EPHA5, DPYSL5, PLXNA3, CNTN6, ANOS1, SEMA4A, LGI1,
WNT5A, SEMA3A, GLI2, SEMA4G, SEMA3D, KIF5C, BOC, DSCAM, TRIO, NFASC, PLXNA4, SLIT2, USP33, EFNB1, ROBO3, TENM3, SEMA6C, PLEKHG4, CXCL12, SEMA5B, RET, SEMA3F, SEMA6B, CNTN2, PTPRJ,
FYN, NOTCH1, SEMA6D, SHH, PTK2, SEMA3B, NOTCH3, NEXN, SLIT3, OTX2, PLA2G10, RELN, CYFIP2, EPHA8, SLIT1, NPTN, EPHA10, EFNB3, SCN1B, PRKCQ, UNC5D, CDK5R2, RPS6KA5, SEMA4C, DCC,
PTPRH, KLF7, ARHGEF40, SOS1, SEMA6A, EPHA7, NRCAM, CYFIP1, UNC5C, FEZ1, DRAXIN, PALLD, LYPLA2

Gene list: Neuron Projection Guidance (GO:0097485)
